Organism: Mus musculus
Source: Mouse Genome Informatics, Mammalian Phenotype annotations of single-gene genotypes

Genes whose perturbation gives this phenotype (18):
- Dnajb11 (DnaJ heat shock protein family (Hsp40) member B11): Dnajb11<tm1b(EUCOMM)Wtsi>/Dnajb11<+>
- Fnip1 (folliculin interacting protein 1): Fnip1<em1(IMPC)Ccpcz>/Fnip1<em1(IMPC)Ccpcz>
- Tmbim1 (transmembrane BAX inhibitor motif containing 1): Tmbim1<tm1Noj>/Tmbim1<tm1Noj> PMID:16636500
- Klrb1 (killer cell lectin-like receptor subfamily B member 1): Klrb1<tm1b(EUCOMM)Wtsi>/Klrb1<tm1b(EUCOMM)Wtsi>
- Klf15 (Kruppel-like transcription factor 15): Klf15<tm1Jain>/Klf15<tm1Jain> PMID:20375365
- Abcc9 (ATP-binding cassette, sub-family C member 9): Abcc9<em3Nich>/Abcc9<em3Nich> PMID:33529173; Abcc9<em3Nich>/Abcc9<+> PMID:33529173
- Asb7 (ankyrin repeat and SOCS box-containing 7): Asb7<em1(IMPC)Ccpcz>/Asb7<em1(IMPC)Ccpcz>
- Thsd4 (thrombospondin, type I, domain containing 4): Thsd4<tm1.2Lysa>/Thsd4<+> PMID:32855533
- Spart (spartin): Spart<tm2b(EUCOMM)Hmgu>/Spart<tm2b(EUCOMM)Hmgu>
- Krit1 (KRIT1, ankyrin repeat containing): Krit1<tm1Dmar>/Krit1<tm1Dmar> PMID:14993192
- Wdr27 (WD repeat domain 27): Wdr27<em1(IMPC)Ccpcz>/Wdr27<em1(IMPC)Ccpcz>
- Lsm1 (LSM1 homolog, mRNA degradation associated): Lsm1<tm1b(EUCOMM)Hmgu>/Lsm1<+>; Lsm1<tm1b(EUCOMM)Hmgu>/Lsm1<tm1b(EUCOMM)Hmgu>
- Atp7a (ATPase, copper transporting, alpha polypeptide): Atp7a<Mo-blo>/Y PMID:1115218; Atp7a<Mo-blo>/Atp7a<+> PMID:1115218
- Pdgfb (platelet derived growth factor subunit B): Pdgfb<tm1Cbet>/Pdgfb<tm1Cbet> PMID:7958863
- Hbegf (heparin-binding EGF-like growth factor): Hbegf<tm1Dcl>/Hbegf<tm1Dcl> PMID:12773386
- Gm5148 (predicted gene 5148): Gm5148<em1(IMPC)Ccpcz>/Gm5148<+>
- Gla (galactosidase, alpha): Gla<tm1Kul>/Y PMID:22574107
- Mrtfb (myocardin related transcription factor B): Mrtfb<tm1.1Msp>/Mrtfb<tm1.1Msp> PMID:22899851

Further genes annotated to more specific terms (11):
- Tgfbr2 (transforming growth factor, beta receptor II)
- Mus81 (MUS81 structure-specific endonuclease subunit)
- Fbn1 (fibrillin 1)
- Tnf (tumor necrosis factor)
- Pkd1 (polycystin 1, transient receptor potential channel interacting)
- Timp3 (tissue inhibitor of metalloproteinase 3)
- Timp1 (tissue inhibitor of metalloproteinase 1)
- Efemp2 (epidermal growth factor-containing fibulin-like extracellular matrix protein 2)
- Tgfb2 (transforming growth factor, beta 2)
- Tgfbr1 (transforming growth factor, beta receptor I)
- Lox (lysyl oxidase)

Phenotype: dilated aorta
the luminal space of the aorta is increased in volume or area, usually with an increase of contained fluid
Identifier: MP:0010574
Synonyms: aorta dilation; aortic dilation; dilated aortae; dilated aortas
Parent terms: is a abnormal aorta morphology; is a dilated vasculature
Child terms with annotated genes: aortic aneurysm (14)
